GO term: chromosome passenger complex localization to spindle midzone
Species: Homo sapiens
Database: Gene Ontology annotations
Description: A cellular protein complex localization that acts on a chromosome passenger complex; as a result, the complex is transported to, or maintained in, a specific location at the spindle midzone. A chromosome passenger complex is a protein complex that contains the BIR-domain-containing protein Survivin, Aurora B kinase, INCENP and Borealin, and coordinates various events based on its location to different structures during the course of mitosis. The spindle midzone is the area in the center of the spindle where the spindle microtubules from opposite poles overlap.
Identifier: GO:0035853
Synonyms: chromosomal passenger complex localization to spindle midzone; chromosome passenger complex localisation to spindle midzone; chromosome passenger complex localization to central spindle; chromosome passenger complex localization to spindle equator; CPC complex localization to spindle midzone; CPC localization to spindle midzone
Parent terms: is a protein-containing complex localization; is a protein localization to cytoskeleton
Aspect: biological process
Evidence codes: IMP mutant phenotype

Genes annotated directly (1):
- KLHL21 (kelch like family member 21): involved in, IMP PMID:19995937
